Joubert syndrome 20
Xenopus laevis, Alliance of Genome Resources disease annotations

A Joubert syndrome that has material basis in compound heterozygous mutation in the TMEM231 gene on chromosome 16q23.

Identifier: DOID:0110989
Synonyms: JBTS20
Parent terms: is a Joubert syndrome
Evidence codes: IEA electronic annotation

Associated genes (1):
- tmem231.S (transmembrane protein 231 S homeolog): implicated via orthology, IEA based on TMEM231 (Hsa)
